# exomer complex

Organism: Aspergillus nidulans FGSC A4
Source: Gene Ontology annotations
Aspect: cellular component
Evidence codes: IBA biological aspect of ancestor; IEA electronic annotation

A protein complex that acts as a selective cargo adaptor mediating the selective transport of specific membrane proteins from the trans-Golgi network (TGN) to the plasma membrane.

Genes annotated directly (2):
- ANIA_03122 (ChAPs family protein): part of, IBA; IEA
- ANIA_08710 (putative chitin biosynthesis protein (Chs5)): part of, IBA; IEA

Identifier: GO:0034044
Parent terms: is a protein-containing complex; part of Golgi apparatus; part of trans-Golgi network transport vesicle
